Organism: Homo sapiens
Source: miEAA, GO Annotations indirect mature

microRNAs (6):
- hsa-miR-638
- hsa-miR-3619-5p
- hsa-miR-203a-3p
- hsa-miR-182-5p
- hsa-miR-21-5p
- hsa-miR-887-3p

microRNA set: plasma membrane region (GO:0098590)
